Organism: Homo sapiens
Source: DGIdb

Targets (4):
- ATXN2 (ataxin 2): DTC
- HKDC1 (hexokinase domain containing 1): DTC
- SMAD3 (SMAD family member 3): DTC
- MAPT (microtubule associated protein tau): DTC

Compound: DNDI1417722
